# transepithelial water transport

Organism: Gallus gallus
Source: Gene Ontology annotations
Aspect: biological process
Evidence codes: IEA electronic annotation

The directed movement of water (H2O) from one side of an epithelium to the other.

Genes annotated directly: involved in, IEA (4):
AQP1, CFTR, PKP1, SLC5A1

Identifier: GO:0035377
Parent terms: is a water transport; is a epithelial fluid transport
